# nucleus of the stria terminalis, medial division, ventral part

Organism: Mus musculus
Source: Enrichr library Allen Brain Atlas
Set type: genes expressed above or below the brain average in a brain structure
Resource: http://www.brain-map.org/

Up-regulated or higher (301):
Wdr6, Prlr, Fam53c, Aldh18a1, Postn, Mmp12, Zcchc12, Mrpl43, Cspp1, Frmpd2, Or51a7, Mcam, Ralb, Ngfr, Cpsf4, Fbp2, Atxn7, Pak4, Coq8b, Cnih4, Ptch1, Pex7, Mttp, Dync2h1, Eef1d,
Slc12a1, Senp1, Jak1, Penk, Slc40a1, Nts, Ucn3, Tm4sf20, Frat1, Syt10, Acmsd, Cebpe, Carhsp1, Lrrc15, Cib4, Avp, Pgrmc1, Tril, Gnb3, Ecel1, Slc45a2, Nenf, Efna5, Sema5b, ZNF502,
Lgals12, Cdh23, Gpr101, Tpo, Apoa1, Odf1, Myo1a, Cartpt, Dync2li1, KIAA1024L, Fam185a, Zwint, Pak3, Fmo5, Slc15a4, C14ORF180, Hmgb4, Wsb1, Cdc42ep2, Cd36, Exoc3l2, Gpx3, Glra2, Cdkn2c, Pou2f3,
Slc17a8, Fmnl3, Nfu1, Pilra, Grb10, Capn6, Kcnk16, Frg1, Rfesd, Ube2j1, Zfyve26, Oxt, C11ORF85, Nmu, Wbp1, Zscan20, Gtsf1l, Mest, Gpx1, Klhdc10, Il36a, ZNF267, Ar, Rxfp3, Trh,
Phf13, Gcat, Serpinb9, Arhgap23, Rps21, Gad1, Tex22, Trp53i11, Tbk1, Xrra1, Spcs2, Lmod3, Arvcf, Xpr1, Gpr153, Gpc3, Zbtb20, Hydin, Tbc1d10c, Ttbk2, Prdm1, Il1rl2, Brd1, Brdt, Cnn2,
Agbl2, Herc6, Gabrq, Ctss, Cybb, Grik1, Apobec4, Rftn1, Mesp1, Csrp1, Dntt, Scn5a, Jam3, Rhbdl3, Syt4, Usp43, Ssbp4, Grk5, Rpl11, Gpr17, Il17rd, Rcn1, Arhgap27, Hap1, Erg,
Mpv17l2, Ngb, Golga7, S100pbp, Gabrg1, Sgo2a, Zdbf2, Hsbp1, Nlrc5, Ube2u, Bcap29, Zfhx3, Reg4, Pex3, Fgf6, Erap1, Gnai2, Nrg4, Sh3gl3, Mesd, Adgrg1, Fosl1, Trpc4, Gng4, C20ORF194,
Spata18, Tmprss11e, Arid3a, Usp29, C20ORF141, Fap, Npy2r, Sgcd, Agpat4, Th, Ascl1, Clu, Wdfy4, Rfc5, Fkbp10, Rtl5, Slc17a9, Cop1, Htr4, Pnoc, Cep152, Eno4, Asb4, Tial1, Gad2,
Dok2, C7ORF43, Baiap3, Thsd1, Erbin, Tmx4, Itga11, Tra2b, Tll2, Necab1, Gpr22, C11ORF94, Srpx, Clpp, Prkg2, Bmp10, Dlg5, Lefty2, Sh3bgrl, Zbtb5, Tyms, OR7C1, Ebf2, Gdpd3, Lhx6,
Xpo1, C12ORF73, Sardh, Sspo, Pla2g3, Six3, Prr9, Trp73, Atxn7l3b, Nrsn2, Ly6h, Glt6d1, Asb9, MGC50722, Ccdc180, Rpl3l, Pcyox1, Itih3, Lpcat1, Pyy, Magel2, Gna14, Nell1, Zfp667, Or5i1,
Ebf3, Nrp2, C16ORF52, Shmt1, Neo1, Unc5d, Gstz1, Gal, Cpxm1, Pcdh8, Hao2, C1qtnf7, Psme1, Tspan15, Rabif, Ccdc27, Cwh43, Tmprss3, Epm2aip1, Esr1, Pdgfra, Peg10, Tspan7, Nnat, Tifa,
Usp11, Hoxa10, Fhl1, Pnck, Pds5b, Lsm14b, Vwa5a, OR2T8, Txndc2, Magohb, Hspa13, Dlk1, Epsti1, Fbxl18, Agbl1, Crh, Pnrc2, Xirp2, Rps6ka2, Cntln, Calcr, Exosc6, Cpne2, Atp1b4, Zfand6,
Oit3

Down-regulated or lower (300):
Metrnl, Mrpl18, Gramd2a, Rara, Nudt5, Zfp672, Etnk2, Mme, Selenov, Scube3, Hspb6, Hs3st3a1, Gpat3, Slc34a3, Tmem208, Minpp1, Gle1, Clec10a, C1ORF85, Tmem60, Bet1l, Egln3, Ripply2, Nlrp10, C17ORF64,
Ddx56, Thg1l, Or13d1, Cabp2, Dapk3, Plk1, Mef2b, Hoga1, Pars2, Syap1, Trdn, Wwp1, Bcdin3d, Pde6c, Slc35f4, Arl6ip4, Atp6v1g1, Agxt2, Cd164l2, Pirb, Igfn1, Marchf2, Papln, Psd4, Tsc22d2,
Plau, C16ORF93, Zfp800, Asgr1, Otc, Rab34, Frmpd1, Tmem231, Hmgcll1, Or4d6, Tbc1d22a, Zfp2, Gnat1, Tmem217, Sox15, OR3A3, Rgs6, Morn5, REG1A, Utp14a, B3gnt4, Rwdd4a, Tbc1d12, Dcstamp, Arhgap15,
Artn, Rbmx, Gas1, Ribc1, Tmem63b, Idi1, Or6a2, A1cf, Mettl13, Mtch2, Ythdf1, Dab2ip, Tcf23, Otop2, Rad52, Unc50, Rxfp4, Scx, Ciita, UGT1A4, Mcm9, Tmem106a, Asb17, C1ra, Mrps24,
Loxl2, Mrps25, Kcnn1, C17ORF85, Phpt1, Crppa, Pter, Adam2, Fam78a, Fbxo30, C2ORF54, Rbpms2, Lyl1, Zbtb48, Scel, ZNF559-ZNF177, Cpn2, Fbxo43, Fam98b, LOC101928761, Gal3st4, LOC102723903, Ripor3, Coro1a, Ciapin1,
CCL21, Cfap251, Glrx2, Hycc2, Vnn1, Mgst3, Krt36, Pxmp4, Tyk2, Snap23, Vav2, Prdx4, Hfm1, Tsen2, Zfp69, Cybrd1, Aff1, Gfra4, Dmgdh, Ikbkb, Telo2, Unkl, Cby2, Rtn4rl2, Ttc22,
Aplnr, Usp32, KIAA0586, Hddc2, Txndc15, TAS2R16, C8ORF58, Atg2a, Armcx5, Nhlrc1, Hnrnpr, Gorab, Atp7b, Nfic, Nmnat1, Nlrp12, Rnf185, Prss38, C15ORF43, Vma12, Itih4, Tmem139, Smpdl3b, Hoxd12, Rab4a,
Coq6, Tmem117, Cd40lg, Tapt1, Dapl1, LOC100132146, Itgb6, Trim72, Anapc13, Arsa, Rabl3, Kash5, Adamtsl4, Tmigd1, Fgf5, C7ORF55, Zscan30, Sdhaf4, C16ORF59, Gna13, Trim68, Epgn, Nox3, Lim2, Filip1l,
Nobox, Sh3tc1, Bfar, Ift70b, C1ORF159, Arl8b, Tmem221, Scfd2, Dtx3l, Angptl6, Tyw1, Trp53inp2, Ipp, Cox10, Tank, Irak3, C2ORF76, Ctsk, Atp6v0a4, Ddx49, Pms2, Itih1, Rbfa, Serpina6, Lrrcc1,
Vti1a, C19ORF40, Rbm38, Akt1s1, Asprv1, Pno1, Mrps2, Rab11a, Kera, Slco4a1, Spry1, Tex101, Ptgir, Myom2, Zfp691, Tbc1d2b, Casp14, Sirt3, Gpr87, Slc29a2, Sclt1, Rpa1, Gnmt, Or10s1, Orc6,
Syde2, Baiap2l1, Erbb2, Brcc3, Nuak2, Ncf1, Drg2, Nop53, Cfl2, Mospd1, Siah3, Gdf2, Stat1, Pdia5, Larp6, Abca5, C8b, Rab30, Mcts1, Rp1, Stard13, B3galnt2, Crem, Foxo4, Mafg,
Commd1, Pin1, Cby3, Hax1, Sstr3, Ube2f, Chpf, Stk31, Mrps18a, Urb2, Anxa1, Osgepl1, Tomm40l, Mep1b, Naa20, ZNF184, Cenpl, Tmem87a, Cela2a, Helq, Dsn1, Usp48, Mrps18b, Dram2, Chchd5
